Disease: syndrome
Species: Homo sapiens
Database: Alliance of Genome Resources disease annotations
Description: A disease characterized by a group of signs and symptoms that occur together and characterize a particular abnormality.
Identifier: DOID:225
Synonyms: symptom cluster; symptom clusters; syndromes
Parent terms: is a disease
Child terms with annotated genes: restless legs syndrome (13); Stevens-Johnson syndrome (7); xeroderma pigmentosum (12); Asperger syndrome (2); mulibrey nanism (1); Frasier syndrome (1); Usher syndrome (16); Gitelman syndrome (4); Brugada syndrome (9); Sertoli cell-only syndrome (6); yellow nail syndrome (1); Donohue syndrome (1); Carney complex (2); Alstrom syndrome (1); Netherton syndrome (2); Weill-Marchesani syndrome (5); Barth syndrome (5); Liddle syndrome (9); Gamstorp-Wohlfart syndrome (2); visceral heterotaxy (45); Walker-Warburg syndrome (15); orofacial cleft (65); Seckel syndrome (15); Senior-Loken syndrome (8); asphyxiating thoracic dystrophy (21); triple-A syndrome (1); Aicardi-Goutieres syndrome (9); Allan-Herndon-Dudley syndrome (1); oculocutaneous albinism (39); Rh deficiency syndrome (1); arterial tortuosity syndrome (3); Arts syndrome (4); Baller-Gerold syndrome (1); Bart-Pumphrey syndrome (1); Beare-Stevenson cutis gyrata syndrome (1); fetal alcohol syndrome (1); Birk-Barel syndrome (1); Bjornstad syndrome (1); Borjeson-Forssman-Lehmann syndrome (1); Bowen-Conradi syndrome (1); brachydactyly-syndactyly syndrome (1); branchiooculofacial syndrome (1); Brown-Vialetto-Van Laere syndrome (3); electroclinical syndrome (233); infancy electroclinical syndrome (23); ornithine translocase deficiency (2); deafness-dystonia-optic neuronopathy syndrome (3); ARC syndrome (2); Armfield syndrome (1); hydrolethalus syndrome (2); Ogden syndrome (2); proximal symphalangism (2); persistent Mullerian duct syndrome (2); short QT syndrome (5); multiple synostoses syndrome (4); cerebral creatine deficiency syndrome (3); Kahrizi syndrome (1); temtamy preaxial brachydactyly syndrome (1); urofacial syndrome (2); CHARGE syndrome (7)
Further genes annotated only to more specific terms: 3286
Evidence codes: IEA electronic annotation

Associated genes (15):
- APOO (apolipoprotein O): implicated via orthology, IEA based on Mic26-27 (Dme)
- NSD2 (nuclear receptor binding SET domain protein 2): implicated via orthology, IEA based on NSD (Dme)
- DONSON (DNA replication fork stabilization factor DONSON): implicated via orthology, IEA based on hd (Dme)
- SVIP (small VCP interacting protein): implicated via orthology, IEA based on Svip (Dme)
- NSD1 (nuclear receptor binding SET domain protein 1): implicated via orthology, IEA based on NSD (Dme)
- SCAF4 (SR-related CTD associated factor 4): implicated via orthology, IEA based on Isha (Dme)
- ZDHHC2 (zDHHC palmitoyltransferase 2): implicated via orthology, IEA based on CG1407 (Dme)
- ZDHHC15 (zDHHC palmitoyltransferase 15): implicated via orthology, IEA based on CG1407 (Dme)
- ZDHHC20 (zDHHC palmitoyltransferase 20): implicated via orthology, IEA based on CG1407 (Dme)
- NSD3 (nuclear receptor binding SET domain protein 3): implicated via orthology, IEA based on NSD (Dme)
- APOOL (apolipoprotein O like): implicated via orthology, IEA based on Mic26-27 (Dme)
- CDC42 (cell division cycle 42): implicated via orthology, IEA based on Cdc42 (Dme)
- SCAF8 (SR-related CTD associated factor 8): implicated via orthology, IEA based on Isha (Dme)
- RPS23 (ribosomal protein S23): implicated via orthology, IEA based on RpS23 (Dme)
- SLC10A7 (solute carrier family 10 member 7): implicated via orthology, IEA based on Slc10a7 (Mmu)
